Organism: Xenopus laevis
Source: Gene Ontology annotations
Aspect: molecular function
Evidence codes: IEA electronic annotation

Genes annotated directly (1):
- rrn3.L: enables, IEA

GO term: RNA polymerase I general transcription initiation factor activity
A general transcription initiation factor activity that contributes to transcription start site selection and transcription initiation of genes transcribed by RNA polymerase I. Factors required for RNA polymerase I transcription initiation include upstream activation factor (UAF), core factor (CF), TATA binding protein (TBP) and RRN3. In all species characterized, RNA polymerase I transcribes a large polycistronic transcript that is processed into several mature rRNAs (3 or 4 depending on the species), including the large subunit rRNA (28S in humans), the small subunit rRNA (18S in humans), as well as one or two additional smaller rRNAs (the 5.8S rRNA in humans). In most species, this large rRNA transcript is the sole product of RNA polymerase I. However there are rare exceptions, such as Trypanosoma brucei, where RNA polymerase I also transcribes certain mRNAs.
Identifier: GO:0001181
Synonyms: general RNA polymerase I transcription factor activity; RNA polymerase I transcription general initiation factor activity
Parent terms: is a general transcription initiation factor activity
